nuclear DNA replication
Candida tropicalis MYA-3404, Gene Ontology annotations

The DNA-dependent DNA replication that occurs in the nucleus of eukaryotic organisms as part of the cell cycle.

Identifier: GO:0033260
Synonyms: DNA replication involved in S phase; DNA replication involved in S-phase; nuclear cell cycle DNA replication
Parent terms: is a cell cycle DNA replication
Aspect: biological process
Evidence codes: IEA electronic annotation

Genes annotated directly (1):
- POL32 (DNA polymerase delta subunit): acts upstream of or within, IEA
